oocyte/zygote/embryo maturation arrest 26
Homo sapiens, Rat Genome Database disease ontology annotations

An oocyte/zygote/embryo maturation arrest that is characterized by recurrent pregnancy loss due to early embryonic arrest and implantation failure and that has material basis in homozygous or compound heterozygous mutation in the MEI1 gene on chromosome 22q13.2.

Identifier: DOID:0061334
Synonyms: OZEMA26
Parent terms: is a oocyte/zygote/embryo maturation arrest; is a Female Infertility
Evidence codes: IAGP association of genotype and phenotype

Genes annotated directly (1):
- MEI1 (meiotic double-stranded break formation protein 1): IAGP from ClinVar; IAGP from OMIM
